Compound: LY 255283
Species: Homo sapiens
Database: Probes & Drugs

Targets (16):
- ALDH1A1 (aldehyde dehydrogenase 1 family member A1): biochemical pActivity 4.5
- ALOX15 (arachidonate 15-lipoxygenase): biochemical pActivity 4.7
- CYP3A4 (cytochrome P450 family 3 subfamily A member 4): biochemical pActivity 5.0
- FBXO3 (F-box protein 3): biochemical pActivity 4.75
- HPGD (15-hydroxyprostaglandin dehydrogenase): biochemical pActivity 4.7
- HSD17B10 (hydroxysteroid 17-beta dehydrogenase 10): biochemical pActivity 4.4
- HTR2B (5-hydroxytryptamine receptor 2B): biochemical pActivity 5.57
- KMT2A (lysine methyltransferase 2A): biochemical pActivity 5.8
- LEF: biochemical pActivity 4.6
- LTB4R (leukotriene B4 receptor): biochemical pActivity 7.07
- LTB4R2 (leukotriene B4 receptor 2): biochemical pActivity 7.07
- MEN1 (menin 1): biochemical pActivity 5.8
- NR1H4 (nuclear receptor subfamily 1 group H member 4): biochemical pActivity 4.45
- SIGMAR1 (sigma receptor chaperone 1): biochemical pActivity 5.24
- THRB (thyroid hormone receptor beta): biochemical pActivity 4.28
- TSHR (thyroid stimulating hormone receptor): biochemical pActivity 4.7
